Organism: Caenorhabditis elegans
Source: Alliance of Genome Resources curated wild-type expression

Genes expressed here (44):
- ace-3 (Carboxylic ester hydrolase): (Nematoda Life Stage, in situ reporter) PMID:16806153; (Nematoda Life Stage, in situ reporter) PMID:12911746
- ace-4 (Carboxylic ester hydrolase): (Nematoda Life Stage, in situ reporter) PMID:16806153
- anmt-2 (Nicotinamide N-methyltransferase): (Nematoda Life Stage, in situ reporter) PMID:11997343
- avr-15 (Ig-like domain-containing protein;Neurotransmitter-gated ion-channel transmembrane domain-containing protein): (Nematoda Life Stage, in situ reporter) PMID:9312045
- cbs-1 (Cystathionine beta-synthase cbs-1): (Nematoda Life Stage, in situ reporter) PMID:22240119
- ceh-22 (Homeobox domain-containing protein;Homeobox protein ceh-22): (Nematoda Life Stage, in situ reporter) PMID:11783006; (Nematoda Life Stage, in situ reporter) PMID:14738885; 1 more
- chs-2 (Chitin synthase chs-2;chitin synthase): (Nematoda Life Stage, in situ reporter) PMID:11589574
- daf-12 (Nuclear hormone receptor HR3;Nuclear hormone receptor family member daf-12): (Nematoda Life Stage, in situ reporter) PMID:11072073
- dyn-1 (Dynamin): (Nematoda Life Stage, in situ reporter) PMID:9294229
- eat-2 (Neuronal acetylcholine receptor subunit eat-2): (Nematoda Life Stage, in situ reporter) PMID:15020415
- eat-20 (Abnormal pharyngeal pumping eat-20): (Nematoda Life Stage, in situ reporter) PMID:10655217
- eat-5 (Innexin eat-5): (Nematoda Life Stage, in situ reporter) PMID:19621339
- egl-19 (Voltage-dependent L-type calcium channel subunit alpha): (Nematoda Life Stage, in situ reporter) PMID:9321386
- F01F1.2 (COX assembly mitochondrial protein): (Nematoda Life Stage, in situ reporter) PMID:11997343
- F54C9.7 (uncharacterized protein): (Nematoda Life Stage, in situ reporter) PMID:11997343
- glc-2 (Glutamate-gated chloride channel subunit beta): (Nematoda Life Stage, in situ reporter) PMID:9192499
- gly-11 (Putative polypeptide N-acetylgalactosaminyltransferase 11): (Nematoda Life Stage, in situ reporter) PMID:24098140
- ilys-1 (lysozyme): (Nematoda Life Stage, in situ reporter) PMID:27525822
- inx-10 (Innexin;Innexin-10): (Nematoda Life Stage, in situ reporter) PMID:19621339
- inx-11 (Innexin;Innexin-11): (Nematoda Life Stage, in situ reporter) PMID:19621339
- inx-3 (Innexin-3): (Nematoda Life Stage, in situ reporter) PMID:19621339
- inx-6 (Innexin-6): (Nematoda Life Stage, in situ reporter) PMID:19621339
- inx-7 (Innexin;Innexin-7): (Nematoda Life Stage, in situ reporter) PMID:19621339
- inx-8 (Innexin-8): (Nematoda Life Stage, in situ reporter) PMID:19621339
- inx-9 (Innexin): (Nematoda Life Stage, in situ reporter) PMID:19621339
- itr-1 (Inositol 1,4,5-trisphosphate receptor itr-1): (Nematoda Life Stage, in situ reporter) PMID:10499793
- lam-3 (Laminin subunit alpha lam-3): (Nematoda Life Stage, in situ reporter) PMID:12783803
- let-60 (Ras protein let-60): (Nematoda Life Stage, in situ reporter) PMID:9533963
- lev-11 (Levamisole resistant protein 11;Tropomyosin;Tropomyosin isoforms a/b/d/f;Tropomyosin isoforms c/e): (Nematoda Life Stage, in situ reporter) PMID:11676537
- mrpl-44 (Large ribosomal subunit protein mL44): (Nematoda Life Stage, in situ reporter) PMID:21611156; (Nematoda Life Stage, in situ reporter) PMID:7581455
- myo-2 (Myosin-2): (Nematoda Life Stage, in situ reporter) PMID:7925019
- myrf-1 (Myelin regulatory factor homolog 1, N-terminal): (Nematoda Life Stage, in situ reporter) PMID:21989027
- nas-15 (Zinc metalloproteinase nas-15): (Nematoda Life Stage, in situ reporter) PMID:20109220
- nas-3 (Zinc metalloproteinase nas-3): (Nematoda Life Stage, in situ reporter) PMID:20109220
- nfi-1 (Nuclear factor I family protein): (Nematoda Life Stage, in situ reporter) PMID:18651662
- nhr-1 (Nuclear hormone receptor family member nhr-1;Nuclear receptor domain-containing protein): (Nematoda Life Stage, in situ reporter) PMID:38356318
- pezo-1 (Piezo-type mechanosensitive ion channel component 1): (Nematoda Life Stage, in situ reporter) PMID:35100363
- pnc-1 (nicotinamidase): (Nematoda Life Stage, in situ reporter) PMID:24753121
- rga-3 (Rho-GAP domain-containing protein): (Nematoda Life Stage, in situ reporter) PMID:11997343
- sap-49 (Splicing factor 3B subunit 4): (Nematoda Life Stage, in situ reporter) PMID:9875223
- sulp-3 (Sulfate permease family protein 3): (Nematoda Life Stage, in situ reporter) PMID:15814591
- sup-37 (C2H2-type domain-containing protein): (Nematoda Life Stage, in situ reporter) PMID:22542967
- tbx-2 (T-box protein 2): (Nematoda Life Stage, in situ reporter) PMID:17005176; (Nematoda Life Stage, in situ reporter) PMID:16701625
- trhr-1 (Thyrotropin-releasing hormone receptor): (Nematoda Life Stage, in situ reporter) PMID:28461507

Structure: pm4
fourth pharyngeal muscle cell layer
Identifier: WBbt:0003739
Parent terms: is a pharyngeal muscle cell; is a syncytium; part of metacorpus
